MRPL16
Homo sapiens, miEAA, NPInter mature

microRNAs (5):
hsa-miR-101-3p, hsa-miR-103b, hsa-miR-155-3p, hsa-miR-582-3p, hsa-miR-655-3p
